phosphatidylcholine lysophospholipase A1 activity
Macaca mulatta, Gene Ontology annotations

Catalysis of the reaction: a 1-acyl-sn-glycero-3-phosphocholine + H2O = a fatty acid + H+ + sn-glycerol 3-phosphocholine.

Identifier: GO:0004622
Synonyms: phosphatidylcholine lysophospholipase A1-type activity
Parent terms: is a lysophospholipase A1 activity
Aspect: molecular function
Evidence codes: IBA biological aspect of ancestor; IEA electronic annotation

Genes annotated directly (5):
- LYPLA1 (lysophospholipase 1): enables, IBA; IEA
- ABHD4 (abhydrolase domain containing 4, N-acyl phospholipase B): enables, IBA
- GDPD3 (glycerophosphodiester phosphodiesterase domain containing 3): enables, IBA
- PLB1 (phospholipase B1): enables, IBA; IEA
- A0A5F8AN00: enables, IBA

Genes annotated directly: enables, IEA; IBA (5):
ENPP2, GDPD1, LYPLA2, PNPLA6, PNPLA7

Genes annotated directly: enables, IEA (9):
ABHD12, ASPG, LIPC, LOC718510, PLA2G15, PLA2G4A, PLA2G4F, PLA2G6, PNPLA8
